Organism: Gallus gallus
Source: Gene Ontology annotations
Aspect: molecular function
Evidence codes: IEA electronic annotation

Genes annotated directly: enables, IEA (11):
- SLC26A11 (solute carrier family 26 member 11)
- SLC4A4 (solute carrier family 4 member 4)
- SLC4A10 (solute carrier family 4 member 10)
- SLC4A3 (solute carrier family 4 member 3)
- SLC1A2 (solute carrier family 1 member 2)
- SLC4A5 (solute carrier family 4 member 5)
- SLC4A1 (solute carrier family 4 member 1)
- SLC4A8 (solute carrier family 4 member 8)
- SLC4A9 (solute carrier family 4 member 9)
- SLC4A7 (solute carrier family 4 member 7)
- SLC4A2 (solute carrier family 4 member 2)

Further genes annotated to more specific terms (98):
SLC26A7 MFSD8 GABRG2 SLC26A1 SLC6A6 CFTR SLC26A2 ANO4 SLC6A1 GPHRB CLCN3 GABRB2 A0A8V0ZXX8 SLC6A11 SLC6A12 SLC26A5 LOC112533511 GABRR1 A0A3Q2UC75 CLIC6 GABRA5 SLC12A3 CLIC2 SLC6A13 GABRB3
BSND SLC26A9 SLC12A8 GABRE CLCN7 GABRQ SLC26A3 CLCN5 GABRD CLIC5 LRRC8A BEST3 CLIC3 SLC12A2 VDAC1 VDAC2 CLCA2 CLCN2 ANO1 TMEM87B VDAC3 SLC12A5 GLRA2 GABRP PANX1
LOC100859549 SLC12A9 GABRA3 TTYH1 GLRB SLC12A4 CLCN1 TTYH3 PACC1 ANO6 LOC428967 CLCN6 LOC107056693 P2RX5 ANO9 CLCN4 SLC12A7 SLC12A1 SLC5A5 SLC6A4 GLRA3 LOC421108 BEST4 GABRR2 SLC26A4
OCA2 ANO10 ANO8 A0A8V0Z2H4 SLC1A4 GLRA1 SLC19A1 SLC25A14 SLC26A6 SLC6A18 SLC1A1 LRRC8D SLC5A6 GABRA1 BEST1 SLC18A2 SLC6A2 SLC26A8 CLCNKB SLC6A8 GABRR3 CLCC1 A0A8V0XEZ3

GO term: monoatomic anion transmembrane transporter activity
Enables the transfer of a negatively charged ion from one side of a membrane to the other.
Identifier: GO:0008509
Synonyms: anion transporter activity
Parent terms: is a monoatomic ion transmembrane transporter activity
Child terms with annotated genes: monoatomic anion channel activity (68); folate:monoatomic anion antiporter activity (1); chloride transmembrane transporter activity (90); iodide transmembrane transporter activity (5); monoatomic anion:monoatomic cation symporter activity (21); bicarbonate:monoatomic anion antiporter activity (17); fluoride transmembrane transporter activity (1)
